# LrgAB iModulon

Organism: Staphylococcus aureus USA300
Source: iModulonDB, dataset staph_precise165
Method: independent component analysis of an RNA expression compendium
Expression variance explained: 0.21%

Member genes:
- lrgA (USA300HOU_RS01360): antiholin-like protein LrgA [Function unknown]
- lrgB (USA300HOU_RS01365): antiholin-like protein LrgB [Cell wall/membrane/envelope biogenesis]

Function: Stress Response
Category: functional
